sarcoplasm
Mus musculus, Gene Ontology annotations

The cytoplasm of a muscle cell; includes the sarcoplasmic reticulum.

Identifier: GO:0016528
Parent terms: is a cytoplasm
Child terms with annotated genes: sarcoplasmic reticulum (86); junctional membrane complex (9)
Aspect: cellular component
Evidence codes: IBA biological aspect of ancestor; IDA direct assay; IEA electronic annotation; ISO sequence orthology; ISS sequence or structural similarity

Genes annotated directly (13):
- Slc8a3 (solute carrier family 8 (sodium/calcium exchanger), member 3): located in, IEA
- Flnc (filamin C, gamma): located in, ISO; IEA
- Mef2c (myocyte enhancer factor 2C): located in, IEA
- Mb (myoglobin): is active in, IBA | located in, ISS; IEA; ISO
- Dtnbp1 (dystrobrevin binding protein 1): located in, IDA PMID:14688250
- Spock1 (sparc/osteonectin, cwcv and kazal-like domains proteoglycan 1): located in, IDA (part of muscle cell) PMID:10842087
- Fabp3 (fatty acid binding protein 3, muscle and heart): located in, ISO; IEA
- Gsn (gelsolin): located in, IEA; ISO
- Plec (plectin): located in, ISO
- E2f5 (E2F transcription factor 5): located in, ISO
- Nfatc1 (nuclear factor of activated T cells, cytoplasmic, calcineurin dependent 1): located in, ISO
- Nol3 (nucleolar protein 3 (apoptosis repressor with CARD domain)): located in, IDA PMID:14645204
- Habp4 (hyaluronic acid binding protein 4): located in, IEA

Further genes annotated to more specific terms (88):
Agl, Akap6, Akap7, Akt2, Ank1, Ank3, Art1, Asph, Atp2a1, Atp2a2, Atp2a3, Bag5, Ca4, Cacna1s, Cacna2d1, Cacnb1, Calr, Calr4, Calu, Camk2b, Camk2d, Camk2g, Casq1, Casq2, Ccdc78,
Cherp, Cmya5, Col6a1, Dhrs7c, Dmpk, Fkbp1a, Fkbp1b, Fsd2, Gstm7, H6pd, Hax1, Hk2, Hrc, Hsp90b1, Irag1, Itpr1, Itpr2, Itpr3, Jph1, Jph2, Jph3, Jph4, Jsrp1, Klhl41, Manf,
Mrln, Mtmr12, Nos1, Nos1ap, Nox4, Oprk1, Oprm1, P3h2, Pln, Pomt1, Pygm, Rasd1, Reep5, Rtn2, Ryr1, Ryr2, Ryr3, S100a1, Sar1a, Sgcd, Slc2a4, Slc30a7, Sln, Sri, Srl,
Stim1, Strit1, Syne1, Syne2, Thbs1, Thbs4, Tmem109, Tmem38a, Tmem38b, Trdn, Trpv1, Xdh, Zfas1
